Organism: Homo sapiens
Source: miEAA, NPInter mature

microRNAs (169):
hsa-miR-4311, hsa-miR-512-3p, hsa-miR-500b-5p, hsa-miR-488-3p, hsa-miR-23b-3p, hsa-miR-372-3p, hsa-miR-5688, hsa-miR-200b-5p, hsa-miR-130a-3p, hsa-miR-526b-3p, hsa-miR-495-3p, hsa-miR-302d-3p, hsa-miR-93-3p, hsa-miR-378h, hsa-miR-34a-3p, hsa-miR-299-3p, hsa-miR-324-3p, hsa-miR-378c, hsa-miR-24-1-5p, hsa-miR-1227-3p, hsa-miR-3118, hsa-miR-744-3p, hsa-miR-144-3p, hsa-miR-379-3p, hsa-miR-302a-3p,
hsa-miR-892c-3p, hsa-miR-877-3p, hsa-miR-3154, hsa-miR-548k, hsa-miR-190a-5p, hsa-miR-2355-5p, hsa-miR-224-5p, hsa-miR-4291, hsa-miR-202-3p, hsa-miR-5195-3p, hsa-miR-335-3p, hsa-miR-297, hsa-miR-378f, hsa-miR-217-5p, hsa-miR-329-3p, hsa-miR-17-3p, hsa-miR-369-3p, hsa-miR-182-3p, hsa-miR-485-3p, hsa-miR-548d-3p, hsa-miR-302c-3p, hsa-miR-365a-3p, hsa-miR-3139, hsa-miR-4458, hsa-miR-582-3p,
hsa-miR-548o-3p, hsa-miR-373-3p, hsa-miR-520c-3p, hsa-miR-548a-5p, hsa-miR-152-3p, hsa-miR-23a-3p, hsa-miR-28-3p, hsa-miR-3176, hsa-miR-211-3p, hsa-miR-199a-5p, hsa-miR-4262, hsa-miR-130b-3p, hsa-miR-577, hsa-miR-106a-3p, hsa-miR-20b-3p, hsa-miR-670-5p, hsa-miR-186-3p, hsa-miR-3143, hsa-miR-520b-3p, hsa-miR-3149, hsa-miR-620, hsa-miR-26b-3p, hsa-miR-1249-3p, hsa-miR-1236-3p, hsa-miR-519d-3p,
hsa-miR-365b-3p, hsa-miR-34c-3p, hsa-miR-1271-3p, hsa-miR-135b-5p, hsa-miR-409-5p, hsa-miR-181b-3p, hsa-miR-219a-5p, hsa-miR-548i, hsa-miR-548j-5p, hsa-miR-145-3p, hsa-miR-544a, hsa-miR-320d, hsa-miR-520a-3p, hsa-miR-4644, hsa-miR-619-3p, hsa-miR-422a, hsa-miR-6884-5p, hsa-miR-613, hsa-miR-199b-5p, hsa-miR-106b-3p, hsa-miR-1243, hsa-miR-520f-3p, hsa-miR-103a-2-5p, hsa-miR-133b, hsa-miR-30b-3p,
hsa-miR-190b-5p, hsa-miR-381-3p, hsa-miR-493-5p, hsa-miR-922, hsa-miR-548b-3p, hsa-miR-23c, hsa-miR-378d, hsa-miR-140-3p, hsa-miR-502-5p, hsa-miR-129-5p, hsa-miR-127-3p, hsa-miR-320c, hsa-miR-2909, hsa-miR-302e, hsa-miR-524-3p, hsa-miR-542-3p, hsa-miR-188-3p, hsa-miR-548c-3p, hsa-miR-300, hsa-miR-362-5p, hsa-miR-384, hsa-miR-200c-3p, hsa-miR-20a-3p, hsa-miR-520e-3p, hsa-miR-205-3p,
hsa-miR-378a-5p, hsa-miR-3128, hsa-miR-340-3p, hsa-miR-1910-5p, hsa-miR-501-3p, hsa-miR-548w, hsa-miR-4263, hsa-miR-449a, hsa-miR-570-3p, hsa-miR-4782-5p, hsa-miR-449c-3p, hsa-miR-665, hsa-miR-548h-5p, hsa-miR-378i, hsa-miR-708-3p, hsa-miR-370-3p, hsa-miR-567, hsa-miR-96-5p, hsa-miR-543, hsa-miR-1270, hsa-miR-7-2-3p, hsa-miR-301b-3p, hsa-miR-378e, hsa-miR-559, hsa-miR-30e-3p,
hsa-miR-1284, hsa-miR-320b, hsa-miR-302b-3p, hsa-miR-802, hsa-miR-6866-3p, hsa-miR-449b-3p, hsa-miR-24-2-5p, hsa-miR-520d-3p, hsa-miR-330-3p, hsa-miR-204-3p, hsa-miR-1299, hsa-miR-489-3p, hsa-miR-4429, hsa-miR-3180-3p, hsa-miR-34b-3p, hsa-miR-568, hsa-miR-551b-3p, hsa-miR-378b, hsa-miR-221-3p

microRNA set: TMEM167A
